# developmental and epileptic encephalopathy 38

Organism: Rattus norvegicus
Source: Alliance of Genome Resources disease annotations
Evidence codes: IEA electronic annotation

A developmental and epileptic encephalopathy characterized by onset of seizures between 4 and 7 months of age, severely impaired global development, hypotonia with poor head control, and visual inattention that has material basis in homozygous or compound heterozygous mutation in the ARV1 gene on chromosome 1q42.

Associated genes (1):
- Arv1 (ARV1 fatty acid homeostasis modulator): implicated via orthology, IEA based on ARV1 (Hsa), ARV1 (Sce)

Identifier: DOID:0080417
Synonyms: DEE38; early infantile epileptic encephalopathy 38; EIEE38; glycosylphosphatidylinositol biosynthesis defect 23; GPIBD23
Parent terms: is a early infantile epileptic encephalopathy; is a autosomal recessive disease; is a developmental and epileptic encephalopathy; is a Glycosylphosphatidylinositol Deficiency
